Gene list: esc/e(z) complex
Species: Homo sapiens
Database: Harmonizome dataset COMPARTMENTS Text-mining Protein Localization Evidence Scores
Description: A multimeric protein complex that can methylate lysine-27 and lysine-9 residues of histone H3. In Drosophila the core subunits of the complex include ESC, E(Z), CAF1 (NURF-55) and SU(Z)12. In mammals the core subunits of the complex include EED, EZH2, SUZ12 and RBBP4. (Gene Ontology, GO_0035098)
Set type: cellular component
Association: protein-cellular component associations from automated text-mining of biomedical literature
Measurement: association by text-mining

Genes (55):
SUZ12, EZH2, AEBP2, PHF19, H3-7, H3-3B, H3-3A, JARID2, EZH1, MTF2, PRC1, EED, PHF1, PJA1, KDM6B, ASXL1, ME3, KDM6A, SOX21, MLLT3, MIR214, BRWD1, HOXA9, HOXB9, SLBP,
U2AF1, TRIM10, UBN1, TRIM26, TRIM15, RASGRF1, HOXB1, E2F6, TBX3, STAG3, PIAS2, DNMT3L, DNMT3B, ETV6, KMT2B, FLI1, PBX1, SOX2, HOXD9, VIL1, GATA6, TAF8, MYC, DDB1, ZP2,
MPL, STMN1, CYP26A1, DNMT3A, STAT5B
